Organism: Homo sapiens
Source: Harmonizome dataset DISEASES Text-mining Gene-Disease Association Evidence Scores
Set type: disease
Association: gene-disease associations from automated text-mining of biomedical literature
Measurement: association by text-mining

Genes (43):
FAR2 MMP20 POU1F1 NR4A3 HESX1 EPCAM THEM4 KITLG PLAUR PROP1 ENAM CTNNB1 PTTG1 TIMP4 AMELY SP7 FXYD5 AMELX LEF1 CST7 MIR145 KRT7 MCAM GC CTSL
KRT14 IVL CTSK KRT8 AHSG MIR21 POMC RUNX2 BMP2 GSK3B KRT19 ITGB3 MMP7 SHH MMP9 TIMP2 PROM1 MMP3

Set: adamantinous craniopharyngioma
